Organism: Homo sapiens
Source: Harmonizome dataset GAD Gene-Disease Associations
Set type: disease
Association: gene-disease associations curated from genetic association studies
Measurement: genetic association by data aggregation from genome-wide association and other genetic association studies

Genes (47):
- ALDOB (aldolase, fructose-bisphosphate B)
- APC (APC regulator of Wnt signaling pathway)
- BTRC (beta-transducin repeat containing E3 ubiquitin protein ligase)
- CABIN1 (calcineurin binding protein 1)
- CCND1 (cyclin D1)
- CD34 (CD34 molecule)
- CD80 (CD80 molecule)
- CD81 (CD81 molecule)
- CDKN1B (cyclin dependent kinase inhibitor 1B)
- CXCL10 (C-X-C motif chemokine ligand 10)
- EGF (epidermal growth factor)
- FGL1 (fibrinogen like 1)
- GRAP2 (GRB2 related adaptor protein 2)
- GSTM1 (glutathione S-transferase mu 1)
- HLA-DPB1 (major histocompatibility complex, class II, DP beta 1)
- HLA-DQA1 (major histocompatibility complex, class II, DQ alpha 1)
- HLA-DQB1 (major histocompatibility complex, class II, DQ beta 1)
- HLA-DRB1 (major histocompatibility complex, class II, DR beta 1)
- IFI27 (interferon alpha inducible protein 27)
- IFNAR1 (interferon alpha and beta receptor subunit 1)
- IFNAR2 (interferon alpha and beta receptor subunit 2)
- IL12RB1 (interleukin 12 receptor subunit beta 1)
- IL18 (interleukin 18)
- IL18R1 (interleukin 18 receptor 1)
- IL1B (interleukin 1 beta)
- IL2RB (interleukin 2 receptor subunit beta)
- IL4 (interleukin 4)
- LTBP2 (latent transforming growth factor beta binding protein 2)
- MASP2 (MBL associated serine protease 2)
- MBL2 (mannose binding lectin 2)
- MT1X (metallothionein 1X)
- MX1 (MX dynamin like GTPase 1)
- NFKB1 (nuclear factor kappa B subunit 1)
- OGG1 (8-oxoguanine DNA glycosylase)
- PLA2G12B (phospholipase A2 group XIIB)
- PTK2 (protein tyrosine kinase 2)
- RB1 (RB transcriptional corepressor 1)
- SPARC (secreted protein acidic and cysteine rich)
- STAT3 (signal transducer and activator of transcription 3)
- STAT5A (signal transducer and activator of transcription 5A)
- TERF1 (telomeric repeat binding factor 1)
- TERF2 (telomeric repeat binding factor 2)
- TGFB1 (transforming growth factor beta 1)
- TP53 (tumor protein p53)
- UGT1A6 (UDP glucuronosyltransferase family 1 member A6)
- UGT1A7 (UDP glucuronosyltransferase family 1 member A7)
- UGT1A9 (UDP glucuronosyltransferase family 1 member A9)

Gene set: hepatocellular carcinoma
A primary malignant neoplasm of epithelial liver cells. It ranges from a well-differentiated tumor with EPITHELIAL CELLS indistinguishable from normal HEPATOCYTES to a poorly differentiated neoplasm. The cells may be uniform or markedly pleomorphic, or form GIANT CELLS. Several classification schemes have been suggested.. Tumors or cancer of the LIVER.|A malignant tumor that arises from hepatocytes. Hepatocellular carcinoma is relatively rare in the United States but very common in all African countries south of the Sahara and in Southeast Asia. Most cases are seen in patients over the age of 50 years, but this tumor can also occur in younger individuals and even in children. Hepatocellular carcinoma is more common in males than females and is associated with hepatitis B, hepatitis C, chronic alcohol abuse and cirrhosis. Serum elevation of alpha-fetoprotein occurs in a large percentage of patients with hepatocellular carcinoma. Grossly, hepatocellular carcinoma may present as a single mass, as multiple nodules, or as diffuse liver involvement. Microscopically, there is a wide range of differentiation from tumor to tumor (well differentiated to poorly differentiated tumors). Hepatocellular carcinomas quickly metastasize to regional lymph nodes and lung. The overall median survival of untreated liver cell carcinoma is about 4 months. The most effective treatment of hepatocellular carcinoma is complete resection of the tumor. Lately, an increasing number of tumors have been treated with liver transplantation. --2002|A malignant tumor that arises from hepatocytes. Hepatocellular carcinoma is relatively rare in the United States but very common in all African countries south of the Sahara and in Southeast Asia. Most cases are seen in patients over the age of 50 years, but this tumor can also occur in younger individuals and even in children. Hepatocellular carcinoma is more common in males than females and is associated with hepatitis B, hepatitis C, chronic alcohol abuse and cirrhosis. Serum elevation of alpha-fetoprotein occurs in a large percentage of patients with hepatocellular carcinoma. Grossly, hepatocellular carcinoma may present as a single mass, as multiple nodules, or as diffuse liver involvement. Microscopically, there is a wide range of differentiation from tumor to tumor (well differentiated to poorly differentiated tumors). Hepatocellular carcinomas quickly metastasize to regional lymph nodes and lung. The overall median survival of untreated liver cell carcinoma is about 4 months. The most effective treatment of hepatocellular carcinoma is complete resection of the tumor. Lately, an increasing number of tumors have been treated with liver transplantation. (Experimental Factor Ontology, EFO_0000182)
